Organism: Homo sapiens
Source: ChEA3 tissue library, lymphatic
Content: genes co-expressed with the factor in samples of this tissue

Co-expressed genes (300):
IGFN1, WNT5A, AOX1, VGF, DLX1, TRNP1, SLC20A1, CPA4, TWIST1, ALX1, UCN2, AC009237.17, AC009238.7, NRCAM, FN1, PLOD2, PKD1, BTG4, PCDHGA12, ZNF560, ANKRD36P1, CDKN2A, FOXE3, IRX5, FOXL1,
COL25A1, RTN4RL1, TFAP2A, NPTX2, RP1-186E20.1, CGB8, PHLDA2, RP11-22C8.1, NEFH, ELOVL3, ECM1, HS3ST3A1, ITGA5, MTCL3, CTSB, SLC45A2, AC004870.5, TUBB3, CBX6, RPSAP27, DLX2, RGMB, LGALS3BP, TIMP1, NIBAN2,
GCK, FBN2, TENT5D, TEX15, PFN2, TMEM201, NKX2-6, RP11-529A4.4, SRPX2, RP11-501C14.7, RP5-1121H13.1, NLRP10, PCDHGC5, HOXC8, BMP1, CLEC11A, RPL7P55, LOXL2, C1orf216, CH17-472G23.1, CDKN2B, MT2A, GBX1, CTB-60B18.22, KIAA1755,
KRTAP2-3, TUSC3, F3, TMEM179, SLC9A1, COL5A2, OMP, PTGES, CHPF, RP11-359E7.3, PPP1R12BP1, LAMA1, ARSI, GPR39, KRTAP1-5, FOXL2, COL7A1, SATB2, GPC1, SLC25A6P1, AC234582.2, SERPINE1, TMEM59L, IL36R, SHC1,
TAF7L, YAP1P1, CTD-3162L10.5, FZD2, OR4E1, FERD3L, GPRIN1, IGFBP2, GPX8, MEIS3P1, CGB7, FGF5, NXF3, COL1A2, CTB-60B18.10, SMIM45, RP11-67P15.1, FBLL1, QPCT, ARL9, RP5-1155K23.4, HSPA8P6, RP11-478C6.5, COLGALT1, AC009133.22,
MEIS3P2, NBPF4, SLC6A15, EPS8, KRT8P47, GLB1L, RP11-270L13.1, CTD-2278I10.6, KCNS1, FKBP10, PEG10, GPR62, SNAP25, DLG4, PIH1D2, EVA1B, HMGN1P20, IFI6, NPW, BIN1, RP11-329A14.1, CYTL1, CTBP2P8, PCOLCE, HMGA2,
EXTL2, GGTLC4P, ITGA3, PPM1E, DCBLD2, SLC10A4, ACTN1, STRA6, SYDE1, MRC2, MTND6P3, GALNT5, SNX24, HK2P1, CDH24, A4GNT, RTL8B, STX1A, RIN1, COL1A1, KRT8P14, RP11-228M15.1, HOXC5, KIAA0408, MESP2,
POPDC3, RP11-726G23.11, LAMB1, FTH1P12, CHSY3, KRT34, CHPF2, RP11-66N11.6, RP11-1085N6.1, SEMA3C, TCEAL6, SERPINH1, MPRIPP1, RP11-540D14.8, GBA1, RP11-472B18.1, NRIP3, CBX3P1, CNP, RP13-383K5.4, RPL26P19, RP3-403A15.5, PNPLA3, PUDPP2, EVC,
GLIS1, RP11-46A10.6, TTC23L, CCN2, RP11-261C10.8, SUPT16H, DNAAF8, TBC1D3JP, LY6K, RP11-326E7.1, ATP8B5P, FTH1P11, ZFYVE9P1, CBX3P9, KRT8P31, CLMP, RP11-536C10.12, RP11-397G5.2, CTC-329H14.1, UNC93B3, FABP5P11, OR14K1, GS1-115M3.4, CGB1, CRIPTOP5,
SKP1P3, CTD-2561J22.3, AC068522.4, MAGED1, AC009299.5, MEMO1P1, WNT5B, VDAC1P4, NAP1L1P2, THRAP3P1, RPL13AP25, ZSWIM2, SMIM21, ZMYND19, NPM1P39, ACSBG2, C9orf40, SLC18A3, SLC16A8, ITGB5, RP11-618P17.4, STMN1P1, MINPP1, POLR2CP1, FTH1P10,
IFNE, RP11-117N2.2, IFIT1, C20orf144, PRRG2, IGHV1OR15-3, TUBB8P10, CTB-60B18.6, FTH1P20, INA, PLIN3, RP11-80H5.5, PDILT, HMGN3P1, BRME1, HRH1, RP11-100N21.1, OASL, RP11-495P10.9, LY6E, CMKLR1, TEAD1, FKBP14, IGF2BP1, MS4A6E,
BUD13P1, PYGL, ARMCX2, NRSN2, RPL36AP48, RP11-440D17.6, RP11-463C8.4, HSP90AB3P, CBARP, CAPN2, TUBBP2, KLF17, MRO, FADS6, IKBIP, RP13-395E19.2, RAB34, NKX2-4, RP11-548H18.2, AGPAT1, BCL2L13, EIF4A1P5, PLD3, VPS37C, RP11-566K11.2

Transcription factor: FOXD1 (forkhead box D1)
